Organism: Rattus norvegicus
Source: Gene Ontology annotations
Aspect: biological process
Evidence codes: ISO sequence orthology

Genes annotated directly (1):
- Bhmt (betaine-homocysteine S-methyltransferase): involved in, ISO

Shown not to apply (1):
- Bhmt2 (betaine-homocysteine S-methyltransferase 2): involved in, ISO

Further genes annotated to more specific terms (17):
Acadl Acadm Aldh9a1 Bbox1 Cpt1a Cpt1b Cpt1c Cpt2 Crat Crot Dmgdh Por Shmt1 Slc22a4 Slc22a5 Slc25a45 Tmlhe

GO term: amino-acid betaine metabolic process
The chemical reactions and pathways involving any betaine, the N-trimethyl derivative of an amino acid.
Identifier: GO:0006577
Synonyms: betaine metabolic process; betaine metabolism
Parent terms: is a modified amino acid metabolic process
Child terms with annotated genes: amino-acid betaine biosynthetic process (6); amino-acid betaine catabolic process (3); carnitine metabolic process (16)
